Set: matrilysin
Species: Homo sapiens
Database: Harmonizome dataset GeneRIF Biological Term Annotations
Set type: biological term
Association: gene-biological term associations from literature-supported statements describing functions of genes
Measurement: association by literature curation

Genes (9):
- MMP7 (matrix metallopeptidase 7)
- BCL2 (BCL2 apoptosis regulator)
- TIMP1 (TIMP metallopeptidase inhibitor 1)
- CTNND1 (catenin delta 1)
- FASLG (Fas ligand)
- CDH1 (cadherin 1)
- CTNNB1 (catenin beta 1)
- WNT4 (Wnt family member 4)
- ZBTB33 (zinc finger and BTB domain containing 33)
